mitotic G1 DNA damage checkpoint signaling (GO:0031571)
Mus musculus, miEAA, GO Annotations indirect mature

microRNAs (22):
mmu-miR-324-3p mmu-miR-15a-5p mmu-miR-208a-3p mmu-miR-1897-5p mmu-miR-129-5p mmu-miR-122-5p mmu-miR-34a-5p mmu-miR-302a-3p mmu-miR-329-3p mmu-miR-208b-3p mmu-miR-449a-5p mmu-miR-1264-3p mmu-miR-138-5p mmu-miR-758-3p mmu-miR-16-5p mmu-miR-499-5p mmu-miR-362-3p mmu-miR-181a-5p mmu-miR-195a-5p mmu-miR-692 mmu-let-7b-5p mmu-miR-30e-5p
